# Latent Tuberculosis

Organism: Homo sapiens
Source: Harmonizome dataset HuGE Navigator Gene-Phenotype Associations
Set type: phenotype
Association: gene-phenotype associations by automated GWAS curation
Measurement: genetic association by text-mining

Genes (23):
- CCL2 (C-C motif chemokine ligand 2)
- CES1 (carboxylesterase 1)
- CES1P1 (carboxylesterase 1 pseudogene 1)
- CES2 (carboxylesterase 2)
- IFNG (interferon gamma)
- KIR2DL1 (killer cell immunoglobulin like receptor, two Ig domains and long cytoplasmic tail 1)
- KIR2DL2 (killer cell immunoglobulin like receptor, two Ig domains and long cytoplasmic tail 2)
- KIR2DL3 (killer cell immunoglobulin like receptor, two Ig domains and long cytoplasmic tail 3)
- KIR2DL4 (killer cell immunoglobulin like receptor, two Ig domains and long cytoplasmic tail 4)
- KIR2DL5A (killer cell immunoglobulin like receptor, two Ig domains and long cytoplasmic tail 5A)
- KIR2DL5B (killer cell immunoglobulin like receptor, two Ig domains and long cytoplasmic tail 5B)
- KIR2DP1 (killer cell immunoglobulin like receptor, two Ig domains pseudogene 1)
- KIR2DS1 (killer cell immunoglobulin like receptor, two Ig domains and short cytoplasmic tail 1)
- KIR2DS2 (killer cell immunoglobulin like receptor, two Ig domains and short cytoplasmic tail 2)
- KIR2DS3 (killer cell immunoglobulin like receptor, two Ig domains and short cytoplasmic tail 3)
- KIR2DS4 (killer cell immunoglobulin like receptor, two Ig domains and short cytoplasmic tail 4 (gene/pseudogene))
- KIR2DS5 (killer cell immunoglobulin like receptor, two Ig domains and short cytoplasmic tail 5)
- KIR3DL1 (killer cell immunoglobulin like receptor, three Ig domains and long cytoplasmic tail 1)
- KIR3DL2 (killer cell immunoglobulin like receptor, three Ig domains and long cytoplasmic tail 2)
- KIR3DL3 (killer cell immunoglobulin like receptor, three Ig domains and long cytoplasmic tail 3)
- KIR3DP1 (killer cell immunoglobulin like receptor, three Ig domains pseudogene 1)
- KIR3DS1 (killer cell immunoglobulin like receptor, three Ig domains and short cytoplasmic tail 1)
- TLR9 (toll like receptor 9)
